GO term: glutamine synthetase activity
Species: Pseudomonas aeruginosa PAO1
Database: Gene Ontology annotations
Description: Catalysis of the reaction: ATP + L-glutamate + NH4+ = ADP + H+ + L-glutamine + phosphate.
Identifier: GO:0004356
Synonyms: glutamate-ammonia ligase activity
Parent terms: is a ammonia ligase activity
Aspect: molecular function
Evidence codes: IBA biological aspect of ancestor; IEA electronic annotation; ISS sequence or structural similarity

Genes annotated directly (1):
- glnA (glutamine synthetase): enables, IEA; ISS; IBA

Genes annotated directly: enables, IEA (7):
PA1566 PA2040 PA3356 PA5508 PA5522 spuB spuI
